Organism: Mus musculus
Source: DoRothEA, low-confidence levels D and E
Confidence scale: A (highest, curated) to E (lowest, predicted from motifs or co-expression)

Confidence E, positive mode of regulation (355):
Nt5c3b Endog Pop7 H2ax Ptdss2 Mbnl1 Scarf2 Rp9 Znrd2 Mex3d Lrp3 Cenpb Bax Pgls Maz Hras Scrib Antkmt Tmem121 Cbx4 Rps15 Cybc1 Pusl1 Tradd Ssna1
Fbxl15 Mrpl41 Cyba Slc66a1 Fbrsl1 Nsun5 Sirt6 E2f4 Trir Rpp21 Mif Zfp282 Mrpl2 Rbm10 Fam234a Ncbp2as2 Rpl18a Scaf1 Ube2s Tfpt Hsf1 Gpsm1 Gmeb2 Tmem147 Zfp865
Men1 Tcea2 Telo2 Ring1 Sirt7 Slc39a3 Atp5f1d Zfp408 Oxld1 Zfp688 B3gat3 Fam89b Pias4 Zbtb7a 2310011J03Rik Tgfbr3l Cst5 Ints15 Ndufa11 Nelfa Nop53 Zfp553 Trp53i13 Malsu1 Fadd
Ube2j2 Uck1 Pcgf1 Mcat Tmem115 Commd5 Hmg20b Comtd1 Gadd45gip1 Zdhhc8 Mogs Mrps26 Zfp428 Znhit2 Sipa1 Sdf2l1 Zbtb17 Bsg Mcrip2 Elof1 Zfp580 Ube2m Mier2 Ucn Cdc34b
Enkd1 Gfer Idua Tbkbp1 Trim11 Abhd17a Fem1al 1110065P20Rik Bcl2l12 Atf4 St6galnac4 Mark4 Mypop Ppp4c Card19 Cuedc2 Plppr2 Fam174c Mrps34 Tpgs1 Gtpbp6 Mllt1 Slx9 Dvl1 Cited4
Polr2i Mrps2 Rhog Zfpm1 Mad2l2 Emc6 Ppp1r35 Bag6 Ciao2b Fkbp2 Scand1 2300009A05Rik C030006K11Rik Jtb Cst3 Fbxl12 Macrod1 Eef1d Elob Mrpl23 Arl8a Bcar1 Irf2bp1 Wiz Homer3
Zfp787 BC029722 Stub1 Gna11 Rnf25 Zfp628 Dxo Bckdk Snrpa Eci1 Sdhaf1 Zfp316 Ndufb11 Mrpl57 Polrmt Zfp467 Rps19 P3h1 Lonp1 Eif3g Rnh1 Rps2 Mgrn1 Fxr2 Spindoc
Tmem161a Haghl Nsmf Bloc1s4 Zfp672 Eva1b Tbc1d10b Usf2 Dohh Uqcc3 Rhot2 Scx Cdc34 Josd2 Lin37 Ubald1 Rce1 Chchd10 Dapk3 Rps19bp1 Sgta Inafm1 Capn15 Thap7 Map2k2
Phf1 Rex1bd Vps4a Rps28 Ppp1r16a Trappc5 Zc3h3 Nubp2 Tpra1 Zfp771 Miip Zfp13 Zfp768 Mib2 Stk11 Aspscr1 Map1s Adat3 Ctu1 Slc52a2 Rexo1 Exosc4 Cltb Rpl8 Prr7
Rnf126 Fpgs Ltbp3 Tssc4 Thap4 Xab2 Pcsk1n Zfp524 Fem1a Tsr3 Tsen34 Tusc2 Marchf9 Polr2h Fbrs Spata2l Atg4d Pgap6 Zfp358 Wdr24 Mzt2 Slc66a2 Sh2b2 Slc4a2 Apba3
Lrwd1 Clasrp Ints11 Ccdc120 Atp6v0b Zfp414 Timm17b Ubtd1 Epn1 Map3k11 Gnb2 Mydgf Nme3 Zfp444 Tor4a Clta Jund Rnps1 Repin1 Clpp Tigd5 Sdf4 Ccdc85b Ess2 Gmcl1
Nr2f6 Tmub1 Ankrd9 Pqbp1 Timm50 Ndufs8 Rabl6 Tmem259 Mcrip1 Wfikkn1 Zfp746 E4f1 Otub1 Nosip Klc2 Cdc42ep5 Dpp7 Ydjc Snapc2 Cd2bp2 Abhd8 Nat14 Dlgap3 Btbd2 Ndufb11b
Pnpla2 Nudt22 Prr14 Ier5l Hspbp1 Tmem150a Ebf4 Gemin7 Lzts2 Elp5 Fbxl6 Kxd1 Bicra Rpl13 Zbtb45 Atn1 Fbxw5 Mrgbp Metrn Pex14 Ccdc106 Gstp1 Mpg Cactin Zfp219
Trabd Slc25a1 Mrpl28 Trim28 Tmem238 Krabd3 Csnk1g2 Strn4 Mgat4b Gstp2 Foxp4 Fbxo46 Rbm42 Ssbp4 Fiz1 Armc5 Map1lc3a Mbnl3 Pwwp2b Plekhj1 Nt5c Rab11b Tmem160 Dpm3 Mboat7
Tsc22d4 Sf3a2 Aurkaip1 Mettl26 Ppp1r37

Transcription factor: Zfp579 (zinc finger protein 579)
